Set: intracellular receptor signaling pathway
Species: Homo sapiens
Database: Harmonizome dataset GO Biological Process Annotations 2025
Description: Any series of molecular signals initiated by a ligand binding to an receptor located within a cell. (Gene Ontology, GO_0030522)
Link: http://amigo.geneontology.org/amigo/term/GO:0030522
Set type: biological process
Association: gene-biological process associations from curated gene annotations
Measurement: association by literature curation

Genes (36):
ALPK1, AREG, BECN1, CGAS, CRY1, CRY2, DCBLD2, DDX3X, DHX58, IFIH1, IPO5, IRF3, IRF7, MAP3K7, MAVS, NR1D1, NR1D2, NR1H2, NR1H3, NR1H4, NR1I2, NR1I3, PPARA, PPARD, PPARG,
RIGI, RORA, STAT3, STING1, TBK1, TIFA, TRAF3IP3, TRAF6, TRIM25, VDR, YWHAE
